microRNA set: ATP hydrolysis activity (GO:0016887)
Species: Mus musculus
Database: miEAA, GO Annotations indirect mature

microRNAs (159):
mmu-miR-1198-5p, mmu-miR-339-5p, mmu-miR-125b-5p, mmu-miR-1971, mmu-miR-124-3p, mmu-miR-324-3p, mmu-miR-193a-3p, mmu-miR-1981-5p, mmu-miR-466n-5p, mmu-miR-10b-5p, mmu-miR-541-5p, mmu-miR-302d-3p, mmu-miR-362-3p, mmu-miR-7b-5p, mmu-miR-675-3p, mmu-miR-466k, mmu-miR-181d-5p, mmu-miR-129-1-3p, mmu-miR-5123, mmu-miR-204-5p, mmu-miR-694, mmu-miR-3967, mmu-miR-292a-5p, mmu-miR-150-5p, mmu-miR-466d-5p,
mmu-miR-1948-3p, mmu-miR-692, mmu-miR-1955-5p, mmu-miR-466e-5p, mmu-miR-466m-5p, mmu-miR-532-5p, mmu-miR-105, mmu-miR-24-3p, mmu-miR-3102-3p, mmu-miR-370-3p, mmu-miR-1a-3p, mmu-miR-126a-5p, mmu-miR-3473d, mmu-miR-351-5p, mmu-miR-804, mmu-miR-3572-3p, mmu-miR-345-3p, mmu-miR-129-5p, mmu-miR-758-3p, mmu-miR-3090-3p, mmu-miR-3067-5p, mmu-miR-149-5p, mmu-miR-7a-2-3p, mmu-miR-1195, mmu-miR-1264-3p,
mmu-miR-665-3p, mmu-miR-686, mmu-miR-3065-5p, mmu-miR-511-5p, mmu-miR-18a-5p, mmu-miR-466b-3p, mmu-miR-709, mmu-miR-17-5p, mmu-miR-504-5p, mmu-miR-3473b, mmu-miR-1896, mmu-miR-5104, mmu-miR-295-3p, mmu-miR-30e-5p, mmu-miR-291a-3p, mmu-miR-546, mmu-miR-343, mmu-miR-125b-2-3p, mmu-miR-3089-5p, mmu-miR-129-2-3p, mmu-miR-294-3p, mmu-miR-3110-5p, mmu-miR-875-3p, mmu-miR-511-3p, mmu-miR-9-5p,
mmu-miR-590-3p, mmu-miR-362-5p, mmu-miR-223-3p, mmu-miR-377-3p, mmu-let-7b-5p, mmu-miR-669h-3p, mmu-miR-712-5p, mmu-miR-466i-3p, mmu-miR-5121, mmu-miR-1964-5p, mmu-miR-452-3p, mmu-miR-5125, mmu-miR-5101, mmu-miR-125a-3p, mmu-miR-34b-5p, mmu-miR-466a-5p, mmu-miR-3073a-5p, mmu-miR-302a-3p, mmu-miR-1952, mmu-miR-26a-5p, mmu-miR-190a-5p, mmu-miR-691, mmu-miR-125a-5p, mmu-miR-466p-3p, mmu-miR-5127,
mmu-miR-703, mmu-miR-466p-5p, mmu-miR-490-3p, mmu-miR-329-3p, mmu-miR-181b-5p, mmu-miR-1298-5p, mmu-miR-99a-5p, mmu-miR-181c-5p, mmu-miR-743b-5p, mmu-miR-340-5p, mmu-miR-5113, mmu-miR-335-3p, mmu-miR-193b-3p, mmu-miR-3082-5p, mmu-miR-495-3p, mmu-miR-297a-5p, mmu-miR-466i-5p, mmu-miR-7a-5p, mmu-miR-3470a, mmu-miR-466h-5p, mmu-miR-224-5p, mmu-miR-669k-3p, mmu-miR-290a-5p, mmu-miR-543-3p, mmu-miR-219a-5p,
mmu-miR-871-5p, mmu-miR-7a-1-3p, mmu-miR-706, mmu-miR-10a-5p, mmu-miR-136-5p, mmu-miR-378a-3p, mmu-miR-669b-5p, mmu-miR-301b-3p, mmu-miR-466m-3p, mmu-miR-3058-5p, mmu-miR-466c-3p, mmu-miR-1187, mmu-miR-674-5p, mmu-miR-15a-5p, mmu-miR-302b-3p, mmu-miR-466j, mmu-miR-18b-5p, mmu-miR-1192, mmu-miR-181a-5p, mmu-miR-211-5p, mmu-miR-425-5p, mmu-miR-3074-5p, mmu-miR-3473c, mmu-miR-325-3p, mmu-miR-466l-5p,
mmu-miR-1199-5p, mmu-miR-466f-3p, mmu-miR-298-5p, mmu-miR-653-5p, mmu-miR-669m-5p, mmu-miR-3064-3p, mmu-miR-466o-3p, mmu-miR-19b-3p, mmu-miR-384-3p
